Disease: brain small vessel disease 4
Species: Homo sapiens
Database: Alliance of Genome Resources disease annotations
Description: A brain small vessel disease characterized by schemic and/or hemorrhagic events in the brain that result in neurologic symptoms and deficits, progressive movement disorders, gait abnormalities, dysarthria, and cognitive decline that has material basis in homozygous or compound heterozygous mutation in the NIT1 gene on chromosome 1q23.
Identifier: DOID:0061234
Synonyms: BSVD4
Parent terms: is a autosomal recessive disease; is a brain small vessel disease
Evidence codes: IAGP association of genotype and phenotype

Associated genes (1):
- NIT1 (nitrilase 1): implicated, IAGP
